Disease: brain edema
Species: Homo sapiens
Database: Alliance of Genome Resources disease annotations
Description: A brain disease that is characterized by excess accumulation of fluid in the intracellular and/or extracellular spaces of the brain, has symptom nausea, has symptom vomiting, has symptom blurred vision, has symptom seizure, has symptom coma.
Identifier: DOID:4724
Synonyms: Brain Swelling; brain swellings; Cerebral Edema; Cerebral Edemas, Vasogenic; Cytotoxic Brain Edema; Cytotoxic Cerebral Edema
Parent terms: is a Edema; is a brain disease
Child terms with annotated genes: PEHO syndrome (2)
Evidence codes: IDA direct assay; IEA electronic annotation; IEP expression pattern

Associated genes (27):
- SCN3B (sodium voltage-gated channel beta subunit 3): marker, IEP PMID:27487831
- VEGFA (vascular endothelial growth factor A): implicated via orthology, IEA based on Vegfa (Rno)
- SERPINF1 (serpin family F member 1): implicated, IDA PMID:17692294
- AVPR1A (arginine vasopressin receptor 1A): implicated via orthology, IEA based on Avpr1a (Rno)
- IL18 (interleukin 18): implicated via orthology, IEA based on Il18 (Rno)
- HMOX1 (heme oxygenase 1): marker via orthology, IEA based on Hmox1 (Rno)
- DMD (dystrophin): implicated via orthology, IEA based on Dmd (Rno)
- SERPINE2 (serpin family E member 2): marker via orthology, IEA based on Serpine2 (Rno)
- PLAU (plasminogen activator, urokinase): marker via orthology, IEA based on Plau (Rno)
- SOD2 (superoxide dismutase 2): marker, IEP PMID:27487831
- F2R (coagulation factor II thrombin receptor): marker via orthology, IEA based on F2r (Rno)
- CACNA1B (calcium voltage-gated channel subunit alpha1 B): marker, IEP PMID:27487831
- AQP3 (aquaporin 3 (Gill blood group)): marker, IEP PMID:27487831
- KCNN4 (potassium calcium-activated channel subfamily N member 4): marker, IEP PMID:27487831
- ABCC8 (ATP binding cassette subfamily C member 8): implicated via orthology, IEA based on Abcc8 (Rno)
- S100B (S100 calcium binding protein B): marker via orthology, IEA based on S100b (Rno)
- C5 (complement C5): marker via orthology, IEA based on C5 (Rno)
- CP (ceruloplasmin): implicated via orthology, IEA based on Cp (Rno)
- MMP9 (matrix metallopeptidase 9): marker via orthology, IEA based on Mmp9 (Rno)
- CXCL2 (C-X-C motif chemokine ligand 2): marker via orthology, IEA based on Cxcl2 (Rno)
- PLAT (plasminogen activator, tissue type): marker via orthology, IEA based on Plat (Rno)
- CRH (corticotropin releasing hormone): marker, IEP PMID:27487831
- ICAM1 (intercellular adhesion molecule 1): marker via orthology, IEA based on Icam1 (Rno)
- F2 (coagulation factor II, thrombin): marker via orthology, IEA based on F2 (Rno)
- AQP4 (aquaporin 4): marker via orthology, IEA based on Aqp4 (Rno)
- GFAP (glial fibrillary acidic protein): marker via orthology, IEA based on Gfap (Rno)
- AQP1 (aquaporin 1 (Colton blood group)): marker, IEP PMID:27487831 | marker via orthology, IEA based on Aqp1 (Rno)

Further genes annotated to more specific terms (2):
- IGF1 (insulin like growth factor 1)
- ZNHIT3 (zinc finger HIT-type containing 3)
